multiple symmetric lipomatosis with partial lipodystrophy
Homo sapiens, GenCC gene-disease validity submissions

Identifier: MONDO:1060153

Genes (1):
- MFN2 (mitofusin 2): definitive (autosomal recessive, ClinGen) PMID:18458227 PMID:26085578; strong (autosomal recessive, PanelApp Australia) PMID:15064763 PMID:15549395
